Organism: Mus musculus
Source: miEAA, miRWalk GO mature

microRNAs (14):
- mmu-miR-340-5p
- mmu-miR-7b-5p
- mmu-miR-15a-5p
- mmu-miR-9-5p
- mmu-miR-541-5p
- mmu-miR-301b-3p
- mmu-miR-26a-5p
- mmu-miR-30e-5p
- mmu-miR-425-5p
- mmu-miR-362-5p
- mmu-miR-17-5p
- mmu-miR-19b-3p
- mmu-miR-124-3p
- mmu-miR-324-3p

microRNA set: GO0001772 immunological synapse
